Organism: Homo sapiens
Source: Human Phenotype Ontology gene annotations

Genes with this phenotype in their diseases (3):
- SMO (smoothened, frizzled class receptor): Curry-Jones syndrome (OMIM:601707, 4/10)
- CEP120 (centrosomal protein 120): short-rib thoracic dysplasia 13 with or without polydactyly (OMIM:616300)
- MSX2 (msh homeobox 2): craniosynostosis 2 (OMIM:604757, 1/8)

Genes in whose patients this phenotype was looked for and not seen (1):
- DHRS3 : craniosynostosis-scoliosis syndrome (OMIM:621499, 0/3)

Further genes annotated to more specific terms (5):
DHRS3 PIGO TCF12 TWIST1 ZEB2

Phenotype: Unicoronal synostosis
Synostosis affecting only one of the coronal sutures.
Identifier: HP:0011315
Synonyms: Unilateral coronal suture craniosynostosis; Unilateral coronal suture synostosis
Parent terms: is a Coronal craniosynostosis
Child terms with annotated genes: Left unicoronal synostosis (3); Right unicoronal synostosis (4)
